# SIX6 (SIX homeobox 6)

Organism: Homo sapiens
Source: ChEA3 tissue library, osteoblast
Content: genes co-expressed with the factor in samples of this tissue

Co-expressed genes (300):
C5, ANKRD18EP, SALL4P7, DPY19L1P2, SMAD4, ANKRD28, CENPC, C17orf78, BBOX1, AC006994.1, TECRL, PCM1, AP000654.5, RP11-188C12.2, SP3, NUDT3, RP11-767L7.2, DIS3L, RP5-867C24.1, SAV1, EML6, N4BP2, EPS15, PGAM1P11, TDRD3,
TACC1, TTN, B3GALNT2, BICC1, PGBD2, CEP192, ICE2, ZNF141, PRDM5, ELK4, EPC1, ELF2, ZNRF2, CCDC180, JMJD1C, BAZ2B, RP11-95I19.2, RP11-1023L17.1, ZNF529, ZFAND4, CD160, ARHGEF12, AC092881.1, BCKDHB, EYA1,
EGFR, LRIG3, PER2, LPAR6, DPYD, HIPK3, DCAF16, HECA, AC006042.8, AC004980.9, CPLANE1, ZNF331, RP11-484L7.2, XRN1, ATM, PHB1P2, ZNF33A, NCOA2, MCM9, TBL1XR1, TASOR, ICA1L, RP4-800M22.4, TBC1D5, SETMAR,
SECISBP2, SPG11, LRBA, ZBTB20, NPM1P14, FGF14, EPM2AIP1, PAN3, ZBTB44, B3GAT1, LECT2, CFL1P1, MBTD1, ANGEL2, ACAP2, TEX35, ANKRD10, SPIN1, GPC6, RGS13, PTPRG, POU2F1, NIP7P3, EML4, RAB33B,
ADGB, MED13L, MARCKS, GVQW1, SLC30A7, RP11-631M21.7, MAGEB10, PALS2, TIGD1, RP11-673D15.8, ZNF652, JMY, BNC2, IRAK1BP1, HMGN1P7, GGNBP1, ULK2, RB1CC1, PRSS48, AP3B2, DENND2C, ANKRD36, SLFN5, MYO1E, RP11-1415C14.4,
BLTP1, SNRK, RPS3P7, DSE, RP11-99A14.1, ARHGAP28, DST, RP4-718P11.1, TRIM2, PHACTR3, VGLL3, ZBTB10, PARGP1, RP11-317B17.4, SHPRH, INPP5B, FZD5, ZBTB37, RP11-777F6.3, GCSAML, ZNF782, NR4A3, FAM135A, VPS13D, KIAA0825,
SBF2, ANKRD36C, HNRNPA1P68, DNAH7, ANKAR, MIER1, HSPD1P11, N4BP2L2, RNF169, TCP11L2, GLUD1, ZNF236, AC000367.1, AP000769.1, PARD3, TNKS, UPK3B, NRDE2, MDM4, SHOC1, DPY19L1P1, PCDH18, MARCHF1, APPL1, TULP4,
OTULIN, PTPN13, SMG1P1, RPS12P5, PTBP2, RP11-1110J8.1, ACSM3, ZNF805, RP11-271C24.3, RASGEF1B, QRSL1P2, SP1, FMO5, VPS13C, AASS, ERCC6L2, APOL6, TTC34, TATDN1P1, CARF, RPL21P23, TRPM7, PCK1, RPS26P21, KLHL11,
CTNNB1, DAPK1, RP11-548K12.1, ATG12P2, DYNC2H1, CYP1B1, ATP6V0A2, CCDC171, ZNF624, HERC1, KLHDC2, RLIMP1, USH2A, RP11-745A24.1, ZC3H14, FKBP1AP2, RP11-144O23.22, BMS1P4, NR1D2, RP11-578F21.1, RP11-157K17.5, WDR35, DENND5B, RALGAPA1, ZNF717,
OR7E26P, SETX, RAB11FIP1P1, ZNF490, KANSL1L, SOX4, RP11-64D22.1, KLHL24, RP11-453N18.1, OR7E2P, DCDC2B, AL356053.1, POU5F2, NOTCH2, CREBRF, SSX4, SSX4B, ATAD2B, RBM14-RBM4, SPTLC3, RP11-182I10.2, SMG1P3, STARD9, FBXO25, EFCAB7,
MAPK9, SRGAP2, PDS5A, CTD-2566J3.2, CTC-250P20.1, TBC1D32, PSD3, RP11-315D13.1, LDHAL6B, RPL18P10, MS4A6A, MTCO3P2, CYP46A1, TMEM161B, CATSPERE, ZYG11B, SIX4, ZNF548, KLHL15, RP11-646I6.3, RP11-272L13.4, SLCO4C1, RPS3AP23, SNX13, TPST2P1,
KCNJ13, ATG2B, USP34, RP4-687K1.2, CTD-2206N4.4, ZNF436, CYSLTR2, TBC1D12, CEP162, MATR3, ZSCAN23, PTEN, ARHGAP12, SMOC2, SFT2D2, VPS26BP1, LSM1P1, RPL21P8, MRPL37P1, REV1, KIF27, RP11-549L6.2, SLC5A12, BMS1P2, FZD3
